organophosphate ester transport
Macaca mulatta, Gene Ontology annotations

The directed movement of organophosphate esters into, out of or within a cell, or between cells, by means of some agent such as a transporter or pore. Organophosphate esters are small organic molecules containing phosphate ester bonds.

Identifier: GO:0015748
Parent terms: is a transport
Child terms with annotated genes: nucleotide transport (38); hexose phosphate transport (4); nucleotide-sugar transmembrane transport (12); coenzyme A transport (2); phospholipid transport (92); fatty-acyl-CoA transport (1); thiamine pyrophosphate transmembrane transport (2)
Aspect: biological process
Evidence codes: IEA electronic annotation

Genes annotated directly: involved in, IEA (12):
- SLC35A1 (solute carrier family 35 member A1)
- SLC25A43 (solute carrier family 25 member 43)
- SLC35A3 (solute carrier family 35 member A3)
- SLC35A4 (solute carrier family 35 member A4)
- SLC35E3 (solute carrier family 35 member E3)
- P2RX7 (purinergic receptor P2X 7)
- SLC25A42 (solute carrier family 25 member 42)
- SLC25A24 (solute carrier family 25 member 24)
- SLC25A41 (solute carrier family 25 member 41)
- SLC35A2 (solute carrier family 35 member A2)
- SLC35A5 (solute carrier family 35 member A5)
- SLC25A16 (solute carrier family 25 member 16)

Further genes annotated to more specific terms (138):
ABCA1, ABCA12, ABCA3, ABCA4, ABCA7, ABCB1, ABCB4, ABCC1, ABCC11, ABCC4, ABCC5, ABCC6, ABCG1, ANKH, ANO3, ANO4, ANO5, ANO6, ANO7, APOA1, APOA2, APOA4, APOA5, APOC1, APOE,
ATG9A, ATG9B, ATP10A, ATP10B, ATP10D, ATP11A, ATP11B, ATP11C, ATP8A1, ATP8A2, ATP8B1, ATP8B2, ATP8B3, ATP8B4, ATP9A, ATP9B, CALHM1, CALHM2, CALHM3, CDC50A, CDC50B, CERT1, CPTP, EPG5, GLTP,
LDLR, LOC100425888, LOC114669760, LOC695041, LOC715778, LOC719811, LRRC8A, LRRC8B, LRRC8C, LRRC8E, MFSD2A, MTTP, OSBP, OSBPL10, OSBPL11, OSBPL5, OSBPL8, OSBPL9, PANX1, PCTP, PITPNA, PITPNB, PITPNC1, PITPNM1, PITPNM2,
PITPNM3, PLEKHA8, PLSCR1, PLSCR2, PLSCR3, PLSCR4, PLSCR5, PLTP, PRELID1, PRELID2, PRELID3A, PRELID3B, SCARB1, SCARB2, SERINC3, SERINC5, SLC17A9, SLC19A1, SLC25A17, SLC25A19, SLC25A23, SLC25A25, SLC25A31, SLC25A32, SLC25A33,
SLC25A36, SLC25A4, SLC25A5, SLC25A51, SLC25A52, SLC25A53, SLC33A1, SLC35B2, SLC35B3, SLC35B4, SLC35C1, SLC35D1, SLC35D2, SLC35D3, SLC35D4, SLC35H1, SLC37A1, SLC37A2, SLC37A4, SLC44A4, SLC46A2, SLC66A2, SPNS1, STARD7, TIPE3,
TRIAP1, TRPC5, VAPA, VAPB, VAT1, VDAC2, VMP1, VPS13A, VPS13C, VPS13D, XKR4, XKR7, XKR8
